Macaca mulatta: curated Gene Ontology annotations (part 7 of 8)
Source: UniProt-GOA
Evidence codes: EXP inferred from experiment; IDA direct assay; IEP expression pattern; IMP mutant phenotype; IPI physical interaction; ISS sequence or structural similarity; NAS non-traceable author statement; TAS traceable author statement

regulation of thalamus size (biological process, GO:0090067)
- SLC6A4: involved in, ISS

regulation of transcription by RNA polymerase II (biological process, GO:0006357)
- TFAP2B: involved in, ISS
- PPARG: involved in, ISS
- SOD2: involved in, ISS
- BRCA1: involved in, ISS

regulation of transforming growth factor beta2 production (biological process, GO:0032909)
- TGFB2: involved in, ISS

regulation of type II interferon production (biological process, GO:0032649)
- RIPK3: involved in, ISS

regulation of viral genome replication (biological process, GO:0045069)
- PPIA: involved in, ISS

relaxation of vascular associated smooth muscle (biological process, GO:0060087)
- SOD1: involved in, ISS

release of cytochrome c from mitochondria (biological process, GO:0001836)
- BAX: involved in, ISS

release of matrix enzymes from mitochondria (biological process, GO:0032976)
- BAX: involved in, ISS

release of sequestered calcium ion into cytosol (biological process, GO:0051209)
- F2R: involved in, ISS
- PLCG2: involved in, ISS

release of sequestered calcium ion into cytosol by sarcoplasmic reticulum (biological process, GO:0014808)
- CCL3: involved in, ISS

removal of superoxide radicals (biological process, GO:0019430)
- SOD1: involved in, ISS

renal tubular secretion (biological process, GO:0097254)
- SLC22A6: involved in, ISS

renal tubule morphogenesis (biological process, GO:0061333)
- MTSS1: involved in, ISS

renal urate salt excretion (biological process, GO:0097744)
- ABCG2: involved in, ISS

renal vesicle induction (biological process, GO:0072034)
- SOX9: involved in, ISS

renal water absorption (biological process, GO:0070295)
- HAS2: involved in, ISS
- HYAL2: involved in, ISS

renal water homeostasis (biological process, GO:0003091)
- CYP4F11: involved in, ISS

replicative senescence (biological process, GO:0090399)
- MME: involved in, ISS
- PLA2R1: involved in, ISS

respiratory electron transport chain (biological process, GO:0022904)
- PPARGC1A: involved in, ISS

response to UV-A (biological process, GO:0070141)
- CCND1: involved in, ISS

response to activity (biological process, GO:0014823)
- IL6: involved in, ISS

response to antibiotic (biological process, GO:0046677)
- HYAL1: involved in, ISS

response to axon injury (biological process, GO:0048678)
- DPYSL3: involved in, ISS
- SOD1: involved in, ISS
- APOD: involved in, ISS

response to cholesterol (biological process, GO:0070723)
- TGFB1: involved in, ISS
- CCL3: involved in, ISS

response to cold (biological process, GO:0009409)
- HSPA2 (Heat shock-related 70 kDa protein 2): involved in, ISS
- HSPD1 (60 kDa heat shock protein, mitochondrial): involved in, ISS

response to copper ion (biological process, GO:0046688)
- IL1A: involved in, ISS

response to endoplasmic reticulum stress (biological process, GO:0034976)
- CFTR: involved in, ISS

response to estradiol (biological process, GO:0032355)
- TGFB1: involved in, ISS

response to ethanol (biological process, GO:0045471)
- SOD1: involved in, ISS

response to fatty acid (biological process, GO:0070542)
- SOX9: involved in, ISS

response to food (biological process, GO:0032094)
- GAST: involved in, ISS

response to glucocorticoid (biological process, GO:0051384)
- IL10: involved in, ISS

response to glucose (biological process, GO:0009749)
- APM1: involved in, ISS
- LPL (Lipoprotein lipase): involved in, ISS

response to growth hormone (biological process, GO:0060416)
- IGFBP5 (Insulin-like growth factor-binding protein 5): involved in, ISS
- AKT1 (RAC-alpha serine/threonine-protein kinase): involved in, ISS

response to heat (biological process, GO:0009408)
- HSPA2: involved in, ISS
- CKM: involved in, ISS
- SOD1: involved in, ISS

response to hydrogen peroxide (biological process, GO:0042542)
- SOD1: involved in, ISS

response to hypoxia (biological process, GO:0001666)
- TGFB3: involved in, ISS
- PML: involved in, ISS
- ANG: involved in, ISS
- CHRNA7: involved in, ISS

response to insulin (biological process, GO:0032868)
- IGFBP2: involved in, ISS

response to insulin-like growth factor stimulus (biological process, GO:1990418)
- AKT1: involved in, ISS

response to interleukin-1 (biological process, GO:0070555)
- CHI3L1: involved in, ISS

response to interleukin-6 (biological process, GO:0070741)
- CHI3L1: involved in, ISS

response to leptin (biological process, GO:0044321)
- LEPR: involved in, ISS

response to lipopolysaccharide (biological process, GO:0032496)
- F2R: involved in, ISS
- HMGB2: involved in, ISS

response to mechanical stimulus (biological process, GO:0009612)
- CHI3L1: involved in, ISS

response to molecule of bacterial origin (biological process, GO:0002237)
- IL10: involved in, ISS

response to muscle activity (biological process, GO:0014850)
- PPARGC1A: involved in, ISS

response to nicotine (biological process, GO:0035094)
- CHRNA7: involved in, ISS

response to pain (biological process, GO:0048265)
- MRGPRX2: involved in, ISS

response to progesterone (biological process, GO:0032570)
- TGFB1: involved in, ISS
- TGFB3: involved in, ISS
- TGFB2: involved in, ISS

response to radiation (biological process, GO:0009314)
- TXN: involved in, ISS

response to reactive oxygen species (biological process, GO:0000302)
- HYAL1: involved in, ISS
- HYAL2: involved in, ISS
- APOD: involved in, ISS

response to retinoic acid (biological process, GO:0032526)
- CTSH: involved in, ISS

response to stress (biological process, GO:0006950)
- MCHR1: involved in, ISS

response to superoxide (biological process, GO:0000303)
- SOD1: involved in, ISS

response to testosterone (biological process, GO:0033574)
- NKX3-1: involved in, ISS

response to thyroid hormone (biological process, GO:0097066)
- HPN: involved in, ISS

response to toxic substance (biological process, GO:0009636)
- BAX: involved in, ISS
- CCL3: involved in, ISS

response to tumor necrosis factor (biological process, GO:0034612)
- CHI3L1: involved in, ISS
- APM1: involved in, ISS

response to virus (biological process, GO:0009615)
- HYAL1: involved in, ISS in interaction with taxon 11746
- LILRB1: involved in, ISS
- HYAL2: involved in, ISS in interaction with taxon 11746

response to wounding (biological process, GO:0009611)
- TGFB1: involved in, ISS
- TGFB2: involved in, ISS

response to xenobiotic stimulus (biological process, GO:0009410)
- MYC: involved in, ISS

response to zinc ion (biological process, GO:0010043)
- CRIP1: involved in, ISS

retina development in camera-type eye (biological process, GO:0060041)
- SOX9: involved in, ISS

retina homeostasis (biological process, GO:0001895)
- SOD1: involved in, ISS

retinal cone cell development (biological process, GO:0046549)
- THY1: involved in, ISS

retinal metabolic process (biological process, GO:0042574)
- AKR1C1: involved in, ISS

retinal rod cell differentiation (biological process, GO:0060221)
- SOX9: involved in, ISS

retinoic acid receptor signaling pathway (biological process, GO:0048384)
- PPARG: involved in, ISS

retinol metabolic process (biological process, GO:0042572)
- CYP1A1: involved in, ISS

riboflavin transport (biological process, GO:0032218)
- ABCG2: involved in, ISS

ripoptosome assembly (biological process, GO:0097343)
- RIPK1: involved in, ISS

roof of mouth development (biological process, GO:0060021)
- MSX1: involved in, ISS

ruffle assembly (biological process, GO:0097178)
- AIF1: involved in, ISS

salivary gland development (biological process, GO:0007431)
- NKX3-1: involved in, ISS

salivary gland morphogenesis (biological process, GO:0007435)
- TGFB1: involved in, ISS
- TGFB3: involved in, ISS
- TGFB2: involved in, ISS

sarcomere organization (biological process, GO:0045214)
- ACTN1: involved in, ISS (occurs in skeletal muscle myoblast)

secondary alcohol metabolic process (biological process, GO:1902652)
- ADH1A: involved in, IDA PMID:1618764

secretion by cell (biological process, GO:0032940)
- TYRO3: involved in, ISS

semaphorin-plexin signaling pathway (biological process, GO:0071526)
- TYROBP: involved in, ISS

sensory perception of pain (biological process, GO:0019233)
- CCL2: involved in, ISS
- CCR2: involved in, ISS
- MME: involved in, ISS
- OPRM1: involved in, ISS

sensory perception of sound (biological process, GO:0007605)
- SOD1: involved in, ISS
- TBL1Y: involved in, ISS

sexual reproduction (biological process, GO:0019953)
- LEPR: involved in, ISS
- LEP: involved in, ISS

short-term memory (biological process, GO:0007614)
- CUX2: involved in, ISS
- CHRNA7: involved in, IDA PMID:17898229

signal transduction (biological process, GO:0007165)
- TGFB2: involved in, ISS
- LILRB1: involved in, ISS
- SOX9: involved in, ISS
- GAS6: involved in, ISS
- CHRNA7: involved in, ISS

signaling (biological process, GO:0023052)
- TGFB2: involved in, ISS
- ANG: involved in, ISS
- CCL3: involved in, ISS

skeletal muscle acetylcholine-gated channel clustering (biological process, GO:0071340)
- LRP4: involved in, ISS

skeletal muscle fiber development (biological process, GO:0048741)
- ACTN1: involved in, ISS (occurs in skeletal muscle myoblast)

skeletal muscle satellite cell migration (biological process, GO:1902766)
- RHOA (Ras homolog family member A): involved in, ISS
- RHOC (Rho-related GTP-binding protein RhoC): involved in, ISS

skeletal system development (biological process, GO:0001501)
- SOX9: involved in, ISS

skin morphogenesis (biological process, GO:0043589)
- CDSN (Corneodesmosin): involved in, ISS

sleep (biological process, GO:0030431)
- MCHR1: involved in, ISS

social behavior (biological process, GO:0035176)
- OXTR: involved in, ISS

sodium ion homeostasis (biological process, GO:0055078)
- CYP4F11: involved in, ISS

somatic stem cell population maintenance (biological process, GO:0035019)
- SOX9: involved in, ISS

somitogenesis (biological process, GO:0001756)
- CRB2: involved in, ISS

sperm DNA condensation (biological process, GO:0035092)
- TNP2: involved in, ISS

sperm capacitation (biological process, GO:0048240)
- CFTR: involved in, ISS

spermatogenesis (biological process, GO:0007283)
- DEFB118: involved in, NAS PMID:11564719
- SOX9: involved in, ISS
- TYRO3: involved in, ISS
- SOD1: involved in, ISS
- PRM2: involved in, ISS

spleen development (biological process, GO:0048536)
- FADD: involved in, ISS
- RIPK3: involved in, ISS

spliceosomal complex disassembly (biological process, GO:0000390)
- TFIP11: involved in, ISS

sprouting angiogenesis (biological process, GO:0002040)
- RAMP2: involved in, ISS

steroid hormone receptor signaling pathway (biological process, GO:0043401)
- GPER1: involved in, ISS

steroid metabolic process (biological process, GO:0008202)
- CYP17A1: involved in, ISS

stimulatory C-type lectin receptor signaling pathway (biological process, GO:0002223)
- TYROBP: involved in, ISS
- KLRC2: involved in, ISS
- KLRD1: involved in, ISS

stimulatory killer cell immunoglobulin-like receptor signaling pathway (biological process, GO:0002222)
- TYROBP: involved in, ISS

substrate adhesion-dependent cell spreading (biological process, GO:0034446)
- TYRO3: involved in, ISS

superoxide metabolic process (biological process, GO:0006801)
- SOD1: involved in, ISS

suppression of viral release by host (biological process, GO:0044790)
- TRIM5: involved in, IDA PMID:18248090

surfactant homeostasis (biological process, GO:0043129)
- LOC719235: involved in, ISS
- CTSH: involved in, ISS

symbiont entry into host cell (biological process, GO:0046718)
- HYAL2: involved in, ISS
- GAS6: involved in, ISS

sympathetic nervous system development (biological process, GO:0048485)
- TFAP2B: involved in, ISS

synapse assembly (biological process, GO:0007416)
- NLGN4X: involved in, ISS
- NLGN3: involved in, ISS

synapse organization (biological process, GO:0050808)
- LRP4: involved in, ISS

synaptic assembly at neuromuscular junction (biological process, GO:0051124)
- LRP4: involved in, ISS

synaptic transmission, cholinergic (biological process, GO:0007271)
- CHRNA7: involved in, ISS

synaptic vesicle endocytosis (biological process, GO:0048488)
- VAMP2: involved in, ISS

synaptic vesicle exocytosis (biological process, GO:0016079)
- VAMP2: involved in, ISS

temperature homeostasis (biological process, GO:0001659)
- DNAJC28 (J domain-containing protein): involved in, IMP PMID:39911280

testosterone biosynthetic process (biological process, GO:0061370)
- AKR1C1: involved in, ISS

thrombin-activated receptor signaling pathway (biological process, GO:0070493)
- F2R: involved in, ISS
- HPGD: involved in, ISS

thymus development (biological process, GO:0048538)
- FADD: involved in, ISS
- RIPK3: involved in, ISS

thyroid hormone generation (biological process, GO:0006590)
- CTSK: involved in, ISS

thyroid hormone receptor signaling pathway (biological process, GO:0002154)
- MED1: involved in, ISS

tissue homeostasis (biological process, GO:0001894)
- SOX9: involved in, ISS
- CD34: involved in, ISS

tissue regeneration (biological process, GO:0042246)
- APOD: involved in, ISS

toll-like receptor 8 signaling pathway (biological process, GO:0034158)
- MYD88: involved in, ISS

transepithelial ammonium transport (biological process, GO:0070634)
- RHCG: involved in, ISS

transepithelial water transport (biological process, GO:0035377)
- CFTR: involved in, ISS

transforming growth factor beta receptor signaling pathway (biological process, GO:0007179)
- TGFB1: involved in, ISS
- TGFB3: involved in, ISS
- TGFBR1: involved in, ISS
- TGFB2: involved in, ISS
- HPGD: involved in, ISS

transmembrane transport (biological process, GO:0055085)
- ABCG2: involved in, ISS
- SLC22A6: involved in, ISS

transmission of nerve impulse (biological process, GO:0019226)
- SOD1: involved in, ISS

transposable element silencing (biological process, GO:0010526)
- APOBEC3G: involved in, ISS

triglyceride-rich lipoprotein particle clearance (biological process, GO:0071830)
- APOE: involved in, ISS

tumor necrosis factor-mediated signaling pathway (biological process, GO:0033209)
- STAT1: involved in, ISS

type B pancreatic cell proliferation (biological process, GO:0044342)
- BGLAP: involved in, ISS

type II interferon-mediated signaling pathway (biological process, GO:0060333)
- STAT1: involved in, ISS

ubiquitin-dependent protein catabolic process (biological process, GO:0006511)
- PPP1R11: involved in, ISS

vascular associated smooth muscle cell development (biological process, GO:0097084)
- RAMP2: involved in, ISS

vascular endothelial growth factor production (biological process, GO:0010573)
- IL1B: involved in, ISS
- TNF: involved in, ISS
- IL6: involved in, ISS

vascular endothelial growth factor receptor signaling pathway (biological process, GO:0048010)
- SULF1: involved in, ISS

vasculogenesis (biological process, GO:0001570)
- RAMP2: involved in, ISS

vasodilation (biological process, GO:0042311)
- F2RL1: involved in, ISS
- GPER1: acts upstream of positive effect, ISS

very long-chain fatty acid biosynthetic process (biological process, GO:0042761)
- ELOVL4: involved in, ISS

very long-chain fatty acid metabolic process (biological process, GO:0000038)
- CYP4F11: involved in, ISS

very-low-density lipoprotein particle clearance (biological process, GO:0034447)
- APOE: involved in, ISS

vesicle fusion (biological process, GO:0006906)
- VAMP2: involved in, ISS

vesicle-mediated transport (biological process, GO:0016192)
- AHI1: involved in, ISS
- MLC1: involved in, ISS

viral genome replication (biological process, GO:0019079)
- GAS6: involved in, ISS

vitamin E metabolic process (biological process, GO:0042360)
- CYP4F11: involved in, ISS

wound healing, spreading of cells (biological process, GO:0044319)
- RHOA: involved in, ISS
- RHOC: involved in, ISS

xenobiotic catabolic process (biological process, GO:0042178)
- NR1I2: involved in, ISS

xenobiotic metabolic process (biological process, GO:0006805)
- NR1I2: involved in, ISS
- CYP4F11: involved in, ISS
- GSTP1: involved in, ISS

xenobiotic transport (biological process, GO:0042908)
- NR1I2: involved in, ISS

zymogen activation (biological process, GO:0031638)
- CTSH: involved in, ISS

(1->3)-beta-D-glucan binding (molecular function, GO:0001872)
- CLEC7A: enables, ISS

15-hydroxyprostaglandin dehydrogenase (NAD+) activity (molecular function, GO:0016404)
- HPGD: enables, ISS

15-hydroxyprostaglandin-D dehydrogenase (NADP+) activity (molecular function, GO:0047020)
- AKR1C1: enables, ISS

2'-5'-oligoadenylate synthetase activity (molecular function, GO:0001730)
- OAS1: enables, ISS

3',5'-cGMP-stimulated cyclic-nucleotide phosphodiesterase activity (molecular function, GO:0004118)
- PDE10A (Phosphodiesterase): enables, ISS
- PDE2A3: enables, ISS
- PDE11A (Phosphodiesterase): enables, ISS

3',5'-cyclic-AMP phosphodiesterase activity (molecular function, GO:0004115)
- PDE2A3: enables, ISS

3',5'-cyclic-GMP phosphodiesterase activity (molecular function, GO:0047555)
- PDE2A3: enables, ISS

3-beta-hydroxy-Delta5-steroid dehydrogenase (NAD+) activity (molecular function, GO:0003854)
- HSD3B1 (3 beta-hydroxysteroid dehydrogenase/Delta 5-->4-isomerase type 1): enables, ISS

3-beta-hydroxysteroid 3-dehydrogenase (NADP+) activity (molecular function, GO:0000253)
- HSD3B1: enables, ISS

5'-deoxyribose-5-phosphate lyase activity (molecular function, GO:0051575)
- HMGA2: enables, ISS

5-alpha-androstane-3-beta,17-beta-diol dehydrogenase (NADP+) activity (molecular function, GO:0047024)
- HSD3B1: enables, ISS

ABC-type xenobiotic transporter activity (molecular function, GO:0008559)
- ABCG2: enables, ISS

ADP binding (molecular function, GO:0043531)
- NLRP3: enables, ISS

AMP binding (molecular function, GO:0016208)
- FBP1: enables, ISS

ATP binding (molecular function, GO:0005524)
- MYO1B: enables, ISS
- NLRP3: enables, ISS

ATP hydrolysis activity (molecular function, GO:0016887)
- NLRP3: enables, ISS
- CFTR: enables, ISS
- DDX39B (Spliceosome RNA helicase DDX39B): enables, ISS

ATP-dependent DNA/DNA annealing activity (molecular function, GO:0036310)
- TP53: enables, ISS

ATP-dependent NAD(P)H-hydrate dehydratase activity (molecular function, GO:0047453)
- NAXD (ATP-dependent (S)-NAD(P)H-hydrate dehydratase): enables, ISS

ATPase-coupled transmembrane transporter activity (molecular function, GO:0042626)
- ABCG2: enables, ISS

BH3 domain binding (molecular function, GO:0051434)
- BAX: enables, ISS

BMP binding (molecular function, GO:0036122)
- GREM1: enables, ISS

C-C chemokine receptor activity (molecular function, GO:0016493)
- MRGPRX2: enables, ISS
- CCR5: enables, ISS

C-X-C motif chemokine 12 receptor activity (molecular function, GO:0038147)
- CXCR4: enables, ISS

C2H2 zinc finger domain binding (molecular function, GO:0070742)
- HMGA2: enables, ISS

CCR6 chemokine receptor binding (molecular function, GO:0031731)
- DEFB4A: enables, ISS
- DEFB1: enables, ISS

CD4 receptor binding (molecular function, GO:0042609)
- PLSCR1: enables, ISS

CD40 receptor binding (molecular function, GO:0005174)
- CD40LG: enables, ISS

CXCR3 chemokine receptor binding (molecular function, GO:0048248)
- CXCL10: enables, ISS

DH domain binding (molecular function, GO:0097161)
- EPHA4: enables, ISS

DNA binding (molecular function, GO:0003677)
- PPARGC1A: enables, ISS
- ALB: enables, ISS
- SOX9: enables, ISS
- MYC: enables, ISS
- TP53: enables, ISS
- HMGB2: enables, ISS
- FOXP2: enables, ISS

DNA binding, bending (molecular function, GO:0008301)
- HMGB3: enables, ISS
- HMGB1: enables, ISS
- HMGA2: enables, ISS
- HMGB2: enables, ISS

DNA hairpin binding (molecular function, GO:0032448)
- NR0B1: enables, ISS

DNA-(apurinic or apyrimidinic site) endonuclease activity (molecular function, GO:0003906)
- HMGA2: enables, ISS

DNA-binding transcription activator activity, RNA polymerase II-specific (molecular function, GO:0001228)
- PLSCR1: enables, ISS
- SOX9: enables, ISS

DNA-binding transcription factor activity (molecular function, GO:0003700)
- TFAP2B: enables, ISS
- PPARG: enables, ISS
- NFKB1: enables, ISS
- SOX9: enables, ISS
- AR: enables, ISS
- NKX3-1: enables, ISS

DNA-binding transcription factor activity, RNA polymerase II-specific (molecular function, GO:0000981)
- TFAP2B: enables, ISS
- POU1F1: enables, ISS
- SOX9: enables, ISS
- STAT1: enables, ISS
- NKX3-1: enables, ISS
- MYC: enables, ISS
- TP53: enables, ISS

DNA-binding transcription factor binding (molecular function, GO:0140297)
- EIF4E: enables, ISS
- NLRP3: enables, ISS

Delta4-3-oxosteroid 5beta-reductase activity (molecular function, GO:0047787)
- AKR1C1: enables, ISS

E-box binding (molecular function, GO:0070888)
- PPARG: enables, ISS
- MYC: enables, ISS

G protein activity (molecular function, GO:0003925)
- ADRB3: enables, ISS

G protein-coupled estrogen receptor activity (molecular function, GO:0038054)
- GPER1: enables, ISS

G protein-coupled opioid receptor activity (molecular function, GO:0004985)
- MRGPRX2: enables, ISS

G protein-coupled peptide receptor activity (molecular function, GO:0008528)
- APLNR: enables, ISS

G protein-coupled receptor activity (molecular function, GO:0004930)
- F2RL1: enables, ISS
- MRGPRX2: enables, ISS
- FPR1: enables, ISS
- F2R: enables, ISS
- OPRM1: enables, ISS
- ADGRG1: enables, ISS

G-protein alpha-subunit binding (molecular function, GO:0001965)
- F2RL1: enables, ISS
- F2R: enables, ISS
- OPRM1: enables, ISS

G-protein beta-subunit binding (molecular function, GO:0031681)
- F2RL1: enables, ISS
- F2R: enables, ISS

GABA-A receptor activity (molecular function, GO:0004890)
- GABRB2: enables, ISS

GABA-gated chloride ion channel activity (molecular function, GO:0022851)
- GABRB2: contributes to, ISS

GDP-dissociation inhibitor activity (molecular function, GO:0005092)
- NGB: enables, ISS

GDP-mannose 4,6-dehydratase activity (molecular function, GO:0008446)
- GMDS: enables, ISS

GPI anchor binding (molecular function, GO:0034235)
- THY1: enables, ISS

GTPase activator activity (molecular function, GO:0005096)
- THY1: enables, ISS

GTPase activity (molecular function, GO:0003924)
- DNM1L: enables, ISS

HLA-A specific activating MHC class I receptor activity (molecular function, GO:0030108)
- CTSH: enables, ISS

HLA-A specific inhibitory MHC class I receptor activity (molecular function, GO:0030107)
- LILRB1: enables, ISS

HLA-B specific inhibitory MHC class I receptor activity (molecular function, GO:0030109)
- LILRB1: enables, ISS

HLA-E specific inhibitory MHC class Ib receptor activity (molecular function, GO:0062082)
- NKG2A: enables, ISS

Hsp70 protein binding (molecular function, GO:0030544)
- CYP1A1: enables, ISS
- CYP2E1: enables, ISS

Hsp90 protein binding (molecular function, GO:0051879)
- CYP1A1: enables, ISS
- CYP2E1: enables, ISS

IgG receptor activity (molecular function, GO:0019770)
- FCGR3A: enables, IDA PMID:33208458

L-lysine N6-acetyltransferase activity, acting on acetyl phosphate as donor (molecular function, GO:0004468)
- ATAT1: enables, ISS

MAP kinase kinase kinase activity (molecular function, GO:0004709)
- MOS: enables, ISS

MH1 domain binding (molecular function, GO:0035501)
- HMGA2: enables, ISS

MH2 domain binding (molecular function, GO:0035500)
- HMGA2: enables, ISS

MHC class I protein binding (molecular function, GO:0042288)
- LILRB1: enables, ISS

MHC class I receptor activity (molecular function, GO:0032393)
- LILRB1: enables, ISS

MHC class II protein complex binding (molecular function, GO:0023026)
- CD4: enables, ISS

N,N-dimethylaniline monooxygenase activity (molecular function, GO:0004499)
- FMO2: enables, EXP PMID:11302936
- FMO3: enables, ISS

N-acetylglucosamine-6-sulfatase activity (molecular function, GO:0008449)
- SULF1: enables, ISS

N-acetyllactosaminide alpha-2,3-sialyltransferase activity (molecular function, GO:0008118)
- ST3GAL6: enables, ISS

N-acylneuraminate cytidylyltransferase activity (molecular function, GO:0008781)
- CMAS (N-acylneuraminate cytidylyltransferase): enables, ISS

N-hydroxyarylamine O-acetyltransferase activity (molecular function, GO:0046990)
- NAT2 (Arylamine N-acetyltransferase 2): enables, ISS

NAD binding (molecular function, GO:0051287)
- HPGD: enables, ISS

NAD+ binding (molecular function, GO:0070403)
- HPGD: enables, ISS

NADH dehydrogenase (ubiquinone) activity (molecular function, GO:0008137)
- MT-ND4L: enables, ISS

NADH dehydrogenase activity (molecular function, GO:0003954)
- SELENOW: enables, NAS PMID:9873075

NADP+ binding (molecular function, GO:0070401)
- GMDS: enables, ISS

PDZ domain binding (molecular function, GO:0030165)
- CXADR: enables, ISS

RNA binding (molecular function, GO:0003723)
- NR0B1: enables, ISS

RNA nuclease activity (molecular function, GO:0004540)
- ANG: enables, ISS

RNA polymerase II cis-regulatory region sequence-specific DNA binding (molecular function, GO:0000978)
- NRF1: enables, ISS
- SOX9: enables, ISS
- NKX3-1: enables, ISS
- TP53: enables, ISS

RNA polymerase II transcription regulatory region sequence-specific DNA binding (molecular function, GO:0000977)
- CUX2: enables, ISS (occurs in cortical layer II; occurs in cortical layer III)

RNA polymerase binding (molecular function, GO:0070063)
- BRCA1: enables, ISS

SH3 domain binding (molecular function, GO:0017124)
- DPYSL3: enables, ISS
- PLSCR1: enables, ISS

SMAD binding (molecular function, GO:0046332)
- MAGI2: enables, ISS

acetylcholine binding (molecular function, GO:0042166)
- CHRNA7: enables, ISS

acetylcholine receptor activity (molecular function, GO:0015464)
- CHRNA7: enables, ISS

acetylcholine receptor binding (molecular function, GO:0033130)
- LYNX1: enables, ISS
- SLURP2: enables, ISS

acetylcholine receptor regulator activity (molecular function, GO:0030548)
- LYNX1: enables, ISS
- SLURP2: enables, ISS

acetylcholine-gated monoatomic cation-selective channel activity (molecular function, GO:0022848)
- CHRNA7: enables, ISS

acetylcholinesterase activity (molecular function, GO:0003990)
- BCHE (Cholinesterase): enables, ISS

acetylserotonin O-methyltransferase activity (molecular function, GO:0017096)
- ASMT: enables, ISS

actin binding (molecular function, GO:0003779)
- ANG: enables, ISS

actin filament binding (molecular function, GO:0051015)
- SLC6A4: enables, ISS
- AIF1: enables, ISS
- GAS2L2: enables, ISS

activating MHC class Ib receptor activity (molecular function, GO:0062081)
- KLRC2: enables, ISS

adipokinetic hormone binding (molecular function, GO:0097004)
- CMKLR2: enables, ISS

adipokinetic hormone receptor activity (molecular function, GO:0097003)
- CMKLR2: enables, ISS

albendazole monooxygenase activity (molecular function, GO:0047638)
- FMO3: enables, ISS

alcohol dehydrogenase (NAD+) activity (molecular function, GO:0004022)
- ADH1A: enables, IDA PMID:1618764

aldose reductase (NADPH) activity (molecular function, GO:0004032)
- AKR1C1: enables, ISS

alkane 1-monooxygenase activity (molecular function, GO:0018685)
- CYP4F11: enables, ISS

all-trans-retinol dehydrogenase (NAD+) activity (molecular function, GO:0004745)
- AKR1C1: enables, ISS

all-trans-retinyl-ester hydrolase, 11-cis retinol forming activity (molecular function, GO:0052885)
- RPE65: enables, ISS

alpha-1,4-glucan glucosyltransferase (UDP-glucose donor) activity (molecular function, GO:0004373)
- GYS1: enables, ISS

alpha-actinin binding (molecular function, GO:0051393)
- ACTN1: enables, ISS

aminopeptidase activity (molecular function, GO:0004177)
- CTSH: enables, ISS

ammonium channel activity (molecular function, GO:0008519)
- RHCG: enables, ISS
- RHBG: enables, ISS
- RHAG: enables, ISS
- O77608: enables, ISS

amyloid-beta binding (molecular function, GO:0001540)
- TGFB2: enables, ISS
- CHRNA7: enables, ISS

androgen binding (molecular function, GO:0005497)
- AR: enables, ISS

androsterone dehydrogenase [NAD(P)+] activity (molecular function, GO:0047023)
- AKR1C1: enables, ISS

ankyrin binding (molecular function, GO:0030506)
- RHCG: enables, ISS

apelin receptor activity (molecular function, GO:0060182)
- APLNR: enables, ISS

apolipoprotein binding (molecular function, GO:0034185)
- PCSK9: enables, ISS

arachidonate binding (molecular function, GO:0050544)
- ALOX5AP: enables, ISS

arachidonate epoxygenase activity (molecular function, GO:0008392)
- CYP4F11: enables, ISS

aralkylamine N-acetyltransferase activity (molecular function, GO:0004059)
- AANAT: enables, EXP PMID:12364461; enables, ISS

arylamine N-acetyltransferase activity (molecular function, GO:0004060)
- NAT2: enables, ISS

arylsulfatase activity (molecular function, GO:0004065)
- SULF1: enables, ISS

aspartic-type endopeptidase activity (molecular function, GO:0004190)
- REN: enables, ISS

beta-1 adrenergic receptor binding (molecular function, GO:0031697)
- MAGI2: enables, ISS

beta-adrenergic receptor activity (molecular function, GO:0004939)
- ADRB3: enables, ISS

beta-catenin binding (molecular function, GO:0008013)
- CXADR: enables, ISS
- AR: enables, ISS

beta1-adrenergic receptor activity (molecular function, GO:0004940)
- ADRB1: enables, ISS

beta2-adrenergic receptor activity (molecular function, GO:0004941)
- ADRB2: enables, ISS
